POU4F2 (POU class 4 homeobox 2)
Homo sapiens, ChEA3 tissue library, heart

Content: genes co-expressed with the factor in samples of this tissue

Co-expressed genes (300):
AC006026.9, NMD3P2, RP11-6B19.3, RP11-12D5.5, CIR1P2, ATP5MFP3, RPS4XP15, PTGES3P3, RP11-347H15.2, PSMD7P1, AC115115.4, RP11-547L9.1, RP11-745I13.1, MTATP6P18, HMGB1P38, PPIAL4F, OR51G1, VPS26AP1, FDPSP6, KRT126P, RP11-356O24.1, RP11-395L14.17, AC004941.5, HMGB1P48, ARF4P3,
ACTR3P2, SPATA31D5P, RP11-160C18.5, RP11-1149M3.2, RPL35AP, CYB5AP4, AC018865.5, RP11-552O4.2, EI24P4, ICE2P2, RP1-181J22.1, RP11-47G4.1, RP1-305B16.3, RPS5P7, FKBP4P1, ARPC3P5, CYCSP51, RP1-263J7.2, RP11-548K12.6, FABP5P10, RP11-795H16.2, RP11-445N18.3, MTND5P17, NPM1P10, RP11-361M4.1,
RPS12P18, PATE3, ENTR1P2, RP11-123M21.2, AC005019.2, RPS4XP4, RPL7P45, RPL19P11, GAPDHP24, LSM3P5, MTCO1P17, RPL31P3, RP11-45P15.2, CTD-2345M20.2, RP11-254A17.1, RPS26P56, RP11-232L2.1, PSMC1P12, RP5-1118D24.2, RPL35AP21, MAP2K1P1, SUMO2P3, HNRNPA1P19, AC009963.5, OR2D3,
RP11-331F4.1, PDCD5P2, RPS23P2, RP11-615I16.1, MRPL3P1, FNTAP1, HNRNPA3P13, NPM1P4, RP11-420K14.9, AC092570.4, ELOCP3, RP11-678G14.5, OR10N1P, RPL5P31, TFDP3, RPL10AP5, TERF1P4, KRT18P48, HMGB1P9, SSX2, AL022237.3, RPS3AP41, RP11-521F1.1, TSPY7P, RPS26P2,
PDSS1P2, RP1-191J18.65, OR7E109P, AC025750.7, RP11-438P9.2, AC002486.2, PPIAP26, CTD-2315A10.1, RP11-220H4.6, RPSAP32, AC093698.1, RP11-478B9.2, RP11-9L18.2, PPIAP1, FAM231B, EIF1P3, CTC-278L1.1, CDC27P3, IGKV1OR10-1, RP11-403P14.1, RP11-274J2.1, KRT18P58, RP11-574M7.2, MED15P4, SETP8,
RPL36AP51, DSTNP4, RP11-548N1.1, RP11-445P17.5, RP11-63E16.1, SRP72P1, HMGB1P4, LYPLA1P3, COPS5P1, CTC-232P5.4, HNRNPA3P16, FUCA1P1, RP11-159H10.1, RP11-429P7.1, RPL11P5, HMGN1P4, CTD-3066C23.1, SALL4P6, RPL5P15, RP3-481A17.1, RCC2P7, RPL7P4, RPL23AP39, NIP7P2, HSPE1P5,
OR7E108P, PPIAP32, HNRNPA1P24, NPM1P51, RPL23AP83, ABITRAMP1, DDX43P3, RP11-781E19.1, HM190170.1, PSMC1P3, OR13C1P, CTD-2342I9.1, AC103564.6, HNRNPA1P1, HSBP1P2, RPL31P28, NDUFB4P12, RPA2P3, GS1-594A7.5, RP11-629O4.1, NEK2P2, FYTTD1P1, AC005008.3, NPM1P2, RPL12P23,
EIF4BP9, BZW1P1, HSPE1P20, RPS18P1, RP11-106M7.4, CTD-3187F8.7, AC008065.1, SLC6A18, CTD-2012B7.1, GM2AP2, AC009506.2, AC009494.3, RP1-92C4.1, TMCC1P1, OR8Q1P, MTATP6P17, ELOCP29, RP5-854E16.2, RPL36P2, RP11-278L15.3, OR6C5P, RP11-564C4.4, RP5-998G20.1, CT45A1, RP5-925F19.1,
XXBAC-BPG34I8.3, RP11-432M8.13, RP11-349G13.2, MAP1LC3P, AC013269.5, LRTM2, SLC25A6P1, AC010492.4, UBE2V1P9, MTND5P7, RP11-498M14.2, RP11-104C4.6, OR52A4P, OR5B3, MOS, AC023274.6, CSPG4P3Y, CSPG4P4Y, SLC25A51P2, EIF3IP1, HSPD1P14, RP11-302F12.2, DUTP5, OR7E25P, SNAP23P1,
BTF3P13, HSPE1P16, RP11-278I4.1, RP11-597K23.1, KRT8P6, OR6X1, RPL7P54, GCNT1P4, RP13-359K18.1, RP11-566K19.8, SUMO2P6, RP11-573G6.2, RANP7, RP11-504E21.1, KB-1410C5.1, NUTF2P5, SPATA31D4, RPL7AP57, RP11-212J19.1, MTCYBP31, RP11-433A19.2, RP11-790I12.6, CIB3, OR11Q1P, RP11-72K17.2,
ZNF402P, CH17-13I23.2, KRT18P66, CTD-2555K7.3, XXYAC-YM21GA2.1, RP1-276J11.2, RP11-566F5.1, TMEM161BP1, SMPD4P2, VN1R6P, OR2L2, IGKV2OR2-1, AF013593.1, OR7E5P, AKR1B1P8, SMARCE1P2, AC079809.2, RP11-126O22.5, SOCS5P5, MED28P5, SAPCD2P2, RP11-385N17.3, AC104698.2, RBMXP1, RP11-630D6.1,
AK6P2, NPM1P28, RP11-160C18.4, RP11-7G12.1, EIF4BP4, ATP5PBP3, AC074121.4, CTA-714B7.4, TRAV34, GEMIN2P2, MTCO3P42, GLULP6, RP11-536C10.26, RP4-738P15.4, RP4-545C24.5, RP11-342M1.6, RP1-59B16.1, BTF3P5, RP11-510I6.3, RP11-293D9.2, TMEM225, OR8D2, IGHV1OR16-3, ELMO2P1, RP11-393B14.2
